# Carnitine transporter deficiency

Organism: Homo sapiens
Source: Enrichr library Rare Diseases AutoRIF ARCHS4 Predictions
Set type: genes associated with a disease
Resource: https://amp.pharm.mssm.edu/geneshot/

Genes (200):
CYP2C9 C4A GPT UGT2B4 UGT1A3 SLCO1B1 GNMT SHMT1 ACOX2 FGG ABCG5 SLC38A3 HP CYP2C18 UGT1A9 AGT CFHR2 ADH4 SERPINA11 AOX1 UGT2B15 TMT1A PC GLYATL1 GYS2
ABCB11 ITIH3 SERPINA4 LDHD C3 PRODH2 APOC1 ORM2 AGXT GLYCTK RP4-608O15.3 AFM TF NAT2 ITIH1 C9 POR GBP7 MBL2 SERPINA10 SERPINA1 MST1 MTND4P20 ABCG8 CYP4A22
F9 CYP2D6 ADH1A ACSM5 SLC22A7 LPA UGT2B7 SERPINA7 ANGPTL3 SERPINF2 AADAC ASGR1 ITIH2 PCK2 RBP4 F12 MASP2 ALB HRG MTARC2 ASGR2 PLGLB2 CYP4F2 HAO1 SEC16B
CP PLG ADH1B G6PC1 SLC2A2 ACSM2A SULT2A1 MLXIPL ABCB4 SAA4 OTC MAOB APOC2 MAT1A A1CF PROC INHBC TFR2 SLC10A1 ABCC6 BAAT HAO2 SLC28A1 ORM1 UROC1
HPN TMPRSS6 ADH6 ALDH1L1 CPN2 AMBP DPYS C8A GJB1 C3P1 C2 RP5-966M1.6 ANG F5 C4B TDO2 MST1P2 FGA CYP4A11 GLYAT FGL1 HYAL1 ALDH4A1 C5 PCK1
BHMT HSD17B6 C8B CFHR1 CYP2C8 F11 CFHR5 ADH1C ITIH4 SLC22A1 CES1 HGD CPB2 ACOT12 AGXT2 CFI FTCD CFHR4 AMDHD1 NR1I2 HGFAC UGT2B10 CYP2E1 SLC39A14 GC
RBP5 ARG1 RP11-35N6.6 HPX KNG1 SERPIND1 C6 SERPINC1 HPR APOF F7 PLA2G12B BHMT2 FMO3 ACSM2B APOC3 SLC25A47 FCN2 NR1H4 CFHR3 APOC4-APOC2 FGB HABP2 ENTPD5 PGLYRP2
EHHADH RGN C4BPA SLC27A2 HPD FETUB PON1 PAH CYP2A6 CYP2J2 APOH AKR1C4 PROS1 VTN CFH HNF4A UGT1A4 CYP8B1 EPHX1 F13B CFB APCS APOA5 FMO5 F2
